autosomal recessive hypercholesterolemia
Mus musculus, Alliance of Genome Resources disease annotations

A familial hypercholesterolemia that is characterized by very high levels of low-density lipoprotein (LDL) cholesterol (usually above 400 mg/dl) and increased risk of premature atherosclerotic cardiovascular disease, and has material basis in autosomal recessive homozygous mutation in the low density lipoprotein receptor adaptor protein 1 gene (LDLRAP1) on chromosome 1p36.

Identifier: DOID:0090105
Synonyms: ARH; ARH1; ARH2; autosomal recessive hypercholesterolemia 1; autosomal recessive hypercholesterolemia 2; familial autosomal recessive hypercholesterolemia
Parent terms: is a familial hypercholesterolemia
Evidence codes: IEA electronic annotation; TAS traceable author statement

Associated genes (1):
- Ldlrap1 (low density lipoprotein receptor adaptor protein 1): implicated, TAS (Ldlrap1<Gt(OST149604)Lex>) PMID:15472122; TAS (Ldlrap1<tm1Her>) PMID:12746448 | implicated via orthology, IEA based on LDLRAP1 (Hsa)
